Gene set: Cell-Cell communication
Species: Homo sapiens
Database: Harmonizome dataset Reactome Pathways 2014
Link: http://www.reactome.org/PathwayBrowser/#/R-HSA-1500931
Set type: pathway

Genes (130):
- LIMS2 (LIM zinc finger domain containing 2)
- MAPK12 (mitogen-activated protein kinase 12)
- FYN (FYN proto-oncogene, Src family tyrosine kinase)
- JUP (junction plakoglobin)
- CDH17 (cadherin 17)
- CLDN6 (claudin 6)
- CLDN4 (claudin 4)
- NECTIN1 (nectin cell adhesion molecule 1)
- CLDN7 (claudin 7)
- NTN1 (netrin 1)
- CD2AP (CD2 associated protein)
- CDH11 (cadherin 11)
- SIRPA (signal regulatory protein alpha)
- FYB1 (FYN binding protein 1)
- CDH18 (cadherin 18)
- TESK1 (testis associated actin remodelling kinase 1)
- CDH15 (cadherin 15)
- PARVA (parvin alpha)
- CDH10 (cadherin 10)
- CTNNB1 (catenin beta 1)
- LAMA3 (laminin subunit alpha 3)
- CLDN5 (claudin 5)
- ITGB1 (integrin subunit beta 1)
- KIRREL3 (kirre like nephrin family adhesion molecule 3)
- CDH5 (cadherin 5)
- FERMT2 (FERM domain containing kindlin 2)
- VASP (vasodilator stimulated phosphoprotein)
- CLDN12 (claudin 12)
- AFDN (afadin, adherens junction formation factor)
- WASL (WASP like actin nucleation promoting factor)
- ACTN2 (actinin alpha 2)
- DCC (DCC netrin 1 receptor)
- NPHS1 (NPHS1 adhesion molecule, nephrin)
- NCK2 (NCK adaptor protein 2)
- CLDN15 (claudin 15)
- CADM1 (cell adhesion molecule 1)
- CD47 (CD47 molecule)
- PVR (PVR cell adhesion molecule)
- CLDN20 (claudin 20)
- SKAP2 (src kinase associated phosphoprotein 2)
- DSCAML1 (DS cell adhesion molecule like 1)
- KIRREL2 (kirre like nephrin family adhesion molecule 2)
- LAMC2 (laminin subunit gamma 2)
- SIRPB1 (signal regulatory protein beta 1)
- NECTIN2 (nectin cell adhesion molecule 2)
- CD151 (CD151 molecule (Raph blood group))
- MAPK11 (mitogen-activated protein kinase 11)
- FLNC (filamin C)
- SPTAN1 (spectrin alpha, non-erythrocytic 1)
- PRKCI (protein kinase C iota)
- PIK3CB (phosphatidylinositol-4,5-bisphosphate 3-kinase catalytic subunit beta)
- ITGA6 (integrin subunit alpha 6)
- CLDN23 (claudin 23)
- CDH2 (cadherin 2)
- CDH7 (cadherin 7)
- PARD6A (par-6 family cell polarity regulator alpha)
- PXN (paxillin)
- PIK3CA (phosphatidylinositol-4,5-bisphosphate 3-kinase catalytic subunit alpha)
- FBLIM1 (filamin binding LIM protein 1)
- NCK1 (NCK adaptor protein 1)
- CDH4 (cadherin 4)
- CLDN18 (claudin 18)
- LAMB3 (laminin subunit beta 3)
- CDH8 (cadherin 8)
- CDH6 (cadherin 6)
- CLDN3 (claudin 3)
- CTNND1 (catenin delta 1)
- SPTBN1 (spectrin beta, non-erythrocytic 1)
- ILK (integrin linked kinase)
- NECTIN3 (nectin cell adhesion molecule 3)
- CLDN14 (claudin 14)
- CASK (calcium/calmodulin dependent serine protein kinase)
- PTPN11 (protein tyrosine phosphatase non-receptor type 11)
- LIMS1 (LIM zinc finger domain containing 1)
- CLDN8 (claudin 8)
- PAK1 (p21 (RAC1) activated kinase 1)
- CLDN11 (claudin 11)
- TYROBP (transmembrane immune signaling adaptor TYROBP)
- MAPK14 (mitogen-activated protein kinase 14)
- FLNA (filamin A)
- F11R (F11 receptor)
- CDH12 (cadherin 12)
- MAPK8 (mitogen-activated protein kinase 8)
- SIRPG (signal regulatory protein gamma)
- RSU1 (Ras suppressor protein 1)
- CLDN2 (claudin 2)
- CLDN9 (claudin 9)
- PTK2B (protein tyrosine kinase 2 beta)
- PALS1 (protein associated with LIN7 1, MAGUK p55 family member)
- SRC (SRC proto-oncogene, non-receptor tyrosine kinase)
- CRB3 (crumbs cell polarity complex component 3)
- CDH24 (cadherin 24)
- PARD3 (par-3 family cell polarity regulator)
- CLDN19 (claudin 19)
- CLDN10 (claudin 10)
- KIRREL1 (kirre like nephrin family adhesion molecule 1)
- ACTN4 (actinin alpha 4)
- PARVB (parvin beta)
- NECTIN4 (nectin cell adhesion molecule 4)
- DSCAM (DS cell adhesion molecule)
- PARD6B (par-6 family cell polarity regulator beta)
- ACTN1 (actinin alpha 1)
- ACTN3 (actinin alpha 3)
- CADM3 (cell adhesion molecule 3)
- PLEC (plectin)
- DST (dystonin)
- PATJ (PATJ crumbs cell polarity complex component)
- CADM2 (cell adhesion molecule 2)
- PARD6G (par-6 family cell polarity regulator gamma)
- CLDN22 (claudin 22)
- CDH3 (cadherin 3)
- COL17A1 (collagen type XVII alpha 1 chain)
- CTNNA1 (catenin alpha 1)
- MAPK13 (mitogen-activated protein kinase 13)
- MAGI2 (membrane associated guanylate kinase, WW and PDZ domain containing 2)
- CLDN16 (claudin 16)
- RAC1 (Rac family small GTPase 1)
- CLDN1 (claudin 1)
- PTPN6 (protein tyrosine phosphatase non-receptor type 6)
- CDH1 (cadherin 1)
- PIK3R2 (phosphoinositide-3-kinase regulatory subunit 2)
- ITGB4 (integrin subunit beta 4)
- CLDN17 (claudin 17)
- PTK2 (protein tyrosine kinase 2)
- PIK3R1 (phosphoinositide-3-kinase regulatory subunit 1)
- CDH13 (cadherin 13)
- CDH9 (cadherin 9)
- IQGAP1 (IQ motif containing GTPase activating protein 1)
- ARHGEF6 (Rac/Cdc42 guanine nucleotide exchange factor 6)
- GRB2 (growth factor receptor bound protein 2)
